microRNA set: MYSM1
Species: Homo sapiens
Database: miEAA, NPInter mature

microRNAs (11):
hsa-miR-186-3p, hsa-miR-212-5p, hsa-miR-30a-3p, hsa-miR-30b-3p, hsa-miR-30c-1-3p, hsa-miR-30d-3p, hsa-miR-30e-3p, hsa-miR-326, hsa-miR-330-3p, hsa-miR-455-3p, hsa-miR-874-3p
